# tardive

Organism: Homo sapiens
Source: Harmonizome dataset GeneRIF Biological Term Annotations
Set type: biological term
Association: gene-biological term associations from literature-supported statements describing functions of genes
Measurement: association by literature curation

Genes (42):
ABCB1 ADORA2A ANKK1 APOE ARRB2 BDNF CNR1 COMT CYP1A1 CYP1A2 CYP2D6 CYP3A4 DBH DRD1 DRD2 DRD3 DRD4 GFRA2 GLI2 GRIN2B GSK3B GSTM1 GSTP1 GSTT1 HSPG2
HTR2A HTR2C HTR3A IL10 MAOA NOS1 NOS3 NQO1 NR4A1 OPRM1 PAWR PDE4B PRL PRLR SLC18A2 SOD2 TNF
